GO term: keratin filament binding
Species: Gallus gallus
Database: Gene Ontology annotations
Description: Binding to a keratin filament, an intermediate filament composed of acidic and basic keratins (types I and II), typically expressed in epithelial cells.
Identifier: GO:1990254
Parent terms: is a intermediate filament binding
Aspect: molecular function
Evidence codes: IBA biological aspect of ancestor; IEA electronic annotation

Genes annotated directly (4):
- VIM (vimentin): enables, IEA
- SIRT1 (sirtuin 1): enables, IEA
- SACK1H (scaffolding CK1 anchoring protein H): enables, IBA; IEA
- LOC121109863 (microtubule-actin cross-linking factor 1-like): enables, IBA
